# GO0004721 phosphoprotein phosphatase activity

Organism: Rattus norvegicus
Source: miEAA, miRWalk GO mature

microRNAs (4):
rno-miR-132-3p rno-miR-21-5p rno-miR-494-3p rno-miR-499-5p
